# cytoskeleton-dependent intracellular transport (GO:0030705)

Organism: Homo sapiens
Source: miEAA, GO Annotations indirect mature

microRNAs (563):
hsa-miR-4676-5p, hsa-miR-1468-3p, hsa-miR-3689b-3p, hsa-miR-5688, hsa-miR-548aq-3p, hsa-miR-616-5p, hsa-miR-924, hsa-miR-3916, hsa-miR-488-3p, hsa-miR-588, hsa-miR-3910, hsa-miR-215-5p, hsa-miR-3192-5p, hsa-miR-106b-5p, hsa-miR-550a-5p, hsa-miR-3148, hsa-miR-25-3p, hsa-miR-4306, hsa-miR-744-5p, hsa-miR-6515-5p, hsa-miR-196a-5p, hsa-miR-4658, hsa-miR-7114-5p, hsa-miR-6770-5p, hsa-miR-520e-3p,
hsa-miR-6797-5p, hsa-miR-6887-3p, hsa-miR-4804-3p, hsa-miR-1224-3p, hsa-miR-6787-3p, hsa-miR-4326, hsa-miR-195-5p, hsa-miR-3941, hsa-miR-6883-5p, hsa-miR-7106-5p, hsa-miR-371a-5p, hsa-miR-550b-2-5p, hsa-miR-212-3p, hsa-miR-383-3p, hsa-miR-6806-5p, hsa-miR-2681-5p, hsa-miR-4770, hsa-miR-640, hsa-miR-526a-5p, hsa-miR-4667-3p, hsa-miR-7850-5p, hsa-miR-3613-5p, hsa-miR-518d-5p, hsa-miR-362-3p, hsa-miR-4252,
hsa-miR-4327, hsa-miR-369-3p, hsa-miR-892c-3p, hsa-miR-1827, hsa-miR-190a-3p, hsa-miR-3689d, hsa-miR-5681a, hsa-miR-204-3p, hsa-miR-567, hsa-miR-520g-3p, hsa-miR-30c-1-3p, hsa-miR-506-3p, hsa-miR-6790-5p, hsa-miR-6843-3p, hsa-miR-548aj-5p, hsa-miR-1236-3p, hsa-miR-550a-3-5p, hsa-miR-4750-3p, hsa-miR-1270, hsa-miR-2392, hsa-miR-6895-5p, hsa-miR-423-5p, hsa-miR-4716-5p, hsa-miR-6811-3p, hsa-miR-4433a-5p,
hsa-miR-4284, hsa-miR-4311, hsa-miR-129-5p, hsa-miR-548ae-3p, hsa-miR-544b, hsa-miR-6511a-5p, hsa-miR-155-5p, hsa-miR-191-5p, hsa-miR-6771-3p, hsa-miR-126-5p, hsa-miR-6754-3p, hsa-miR-520c-3p, hsa-miR-1284, hsa-miR-2909, hsa-miR-6821-3p, hsa-miR-323b-5p, hsa-miR-26a-5p, hsa-miR-6513-3p, hsa-miR-375-3p, hsa-miR-4443, hsa-miR-5186, hsa-miR-7107-5p, hsa-miR-337-3p, hsa-miR-6859-5p, hsa-miR-3913-5p,
hsa-miR-636, hsa-miR-6847-3p, hsa-miR-1229-3p, hsa-miR-4534, hsa-miR-4635, hsa-miR-583, hsa-miR-519c-5p, hsa-miR-208b-3p, hsa-miR-1-3p, hsa-miR-6805-3p, hsa-miR-493-5p, hsa-miR-3934-5p, hsa-miR-4482-3p, hsa-miR-663b, hsa-miR-143-3p, hsa-miR-6731-5p, hsa-miR-548g-5p, hsa-miR-6778-3p, hsa-miR-3666, hsa-miR-6747-3p, hsa-miR-552-3p, hsa-miR-6124, hsa-miR-935, hsa-miR-4272, hsa-miR-4531,
hsa-miR-19b-1-5p, hsa-miR-7847-3p, hsa-miR-1234-3p, hsa-miR-373-3p, hsa-miR-4796-3p, hsa-miR-3927-5p, hsa-miR-6131, hsa-miR-4728-5p, hsa-miR-4732-5p, hsa-miR-4640-5p, hsa-miR-6834-5p, hsa-miR-2115-5p, hsa-miR-27b-3p, hsa-miR-505-3p, hsa-miR-6873-3p, hsa-miR-424-5p, hsa-miR-4694-3p, hsa-miR-6893-5p, hsa-miR-17-5p, hsa-miR-1236-5p, hsa-miR-769-3p, hsa-miR-93-5p, hsa-miR-10b-5p, hsa-miR-4448, hsa-miR-431-5p,
hsa-miR-511-3p, hsa-miR-1289, hsa-miR-1304-3p, hsa-miR-548x-3p, hsa-miR-7977, hsa-miR-6134, hsa-miR-320c, hsa-miR-6750-5p, hsa-miR-4684-5p, hsa-miR-6506-5p, hsa-miR-620, hsa-miR-619-5p, hsa-miR-4688, hsa-miR-659-3p, hsa-miR-615-3p, hsa-miR-4720-3p, hsa-miR-512-5p, hsa-miR-557, hsa-miR-548s, hsa-miR-5691, hsa-miR-5089-5p, hsa-miR-2276-3p, hsa-miR-19a-3p, hsa-miR-106a-5p, hsa-miR-139-3p,
hsa-miR-548aw, hsa-miR-516a-3p, hsa-miR-221-3p, hsa-miR-182-5p, hsa-miR-520d-3p, hsa-miR-9-5p, hsa-miR-92a-3p, hsa-miR-7159-3p, hsa-miR-6838-5p, hsa-miR-218-5p, hsa-miR-6874-5p, hsa-miR-3929, hsa-miR-6785-5p, hsa-miR-218-1-3p, hsa-miR-140-3p, hsa-miR-770-5p, hsa-miR-30c-2-3p, hsa-miR-4693-3p, hsa-miR-3136-3p, hsa-miR-3688-3p, hsa-miR-494-5p, hsa-miR-877-5p, hsa-miR-6743-5p, hsa-miR-4746-3p, hsa-miR-101-5p,
hsa-miR-518e-5p, hsa-miR-3160-5p, hsa-miR-326, hsa-miR-335-5p, hsa-miR-760, hsa-miR-6884-5p, hsa-miR-196b-5p, hsa-miR-4433b-5p, hsa-miR-495-3p, hsa-miR-214-5p, hsa-miR-8079, hsa-miR-6822-5p, hsa-miR-2467-3p, hsa-miR-574-5p, hsa-miR-4508, hsa-miR-139-5p, hsa-miR-3659, hsa-miR-556-5p, hsa-miR-652-3p, hsa-miR-15b-5p, hsa-miR-4435, hsa-miR-548am-3p, hsa-miR-329-3p, hsa-let-7c-5p, hsa-miR-4745-3p,
hsa-miR-6821-5p, hsa-miR-372-3p, hsa-miR-330-3p, hsa-miR-4478, hsa-miR-421, hsa-miR-4662a-5p, hsa-miR-764, hsa-miR-32-5p, hsa-miR-6795-3p, hsa-miR-4768-3p, hsa-miR-519b-3p, hsa-miR-181a-3p, hsa-miR-29b-2-5p, hsa-miR-3926, hsa-miR-3177-5p, hsa-miR-520b-3p, hsa-miR-181c-5p, hsa-miR-4486, hsa-miR-548x-5p, hsa-miR-548h-3p, hsa-miR-30b-3p, hsa-miR-1272, hsa-miR-505-5p, hsa-miR-4433a-3p, hsa-miR-3187-3p,
hsa-miR-8082, hsa-miR-4691-5p, hsa-miR-8485, hsa-miR-301a-3p, hsa-let-7a-2-3p, hsa-miR-371b-5p, hsa-miR-6873-5p, hsa-miR-4646-5p, hsa-miR-10a-5p, hsa-miR-548f-5p, hsa-miR-410-5p, hsa-miR-6129, hsa-miR-758-5p, hsa-miR-4801, hsa-miR-454-3p, hsa-miR-523-5p, hsa-miR-423-3p, hsa-miR-149-5p, hsa-miR-520d-5p, hsa-miR-8055, hsa-miR-7856-5p, hsa-miR-132-3p, hsa-miR-320a-3p, hsa-miR-4466, hsa-miR-1185-2-3p,
hsa-miR-4309, hsa-miR-29b-3p, hsa-miR-575, hsa-miR-3664-5p, hsa-miR-578, hsa-miR-6130, hsa-miR-186-5p, hsa-miR-922, hsa-miR-3178, hsa-miR-511-5p, hsa-miR-3529-3p, hsa-miR-6844, hsa-miR-4512, hsa-miR-7705, hsa-miR-450b-3p, hsa-miR-412-3p, hsa-miR-30a-5p, hsa-miR-20a-5p, hsa-miR-510-5p, hsa-miR-4453, hsa-miR-1296-5p, hsa-miR-519d-3p, hsa-miR-1273h-5p, hsa-miR-520a-3p, hsa-miR-519a-3p,
hsa-miR-6780a-5p, hsa-miR-4638-5p, hsa-miR-218-2-3p, hsa-miR-6858-3p, hsa-miR-940, hsa-miR-193b-3p, hsa-miR-4797-5p, hsa-miR-4295, hsa-miR-6127, hsa-miR-122-5p, hsa-miR-4455, hsa-miR-6790-3p, hsa-miR-208a-3p, hsa-miR-4712-5p, hsa-miR-7151-3p, hsa-miR-7160-3p, hsa-miR-497-5p, hsa-miR-219b-3p, hsa-miR-519a-5p, hsa-let-7e-5p, hsa-miR-214-3p, hsa-miR-6818-5p, hsa-let-7c-3p, hsa-miR-1271-3p, hsa-miR-6851-5p,
hsa-miR-4733-5p, hsa-miR-4731-5p, hsa-miR-5589-5p, hsa-miR-4722-5p, hsa-miR-320b, hsa-miR-203a-5p, hsa-miR-150-5p, hsa-miR-130b-3p, hsa-let-7d-3p, hsa-miR-450b-5p, hsa-miR-650, hsa-miR-5007-5p, hsa-miR-452-5p, hsa-miR-302f, hsa-miR-7854-3p, hsa-miR-134-3p, hsa-miR-203a-3p, hsa-miR-6892-5p, hsa-miR-516b-3p, hsa-miR-493-3p, hsa-miR-4795-3p, hsa-miR-4708-5p, hsa-miR-342-3p, hsa-miR-4676-3p, hsa-miR-185-5p,
hsa-miR-7162-5p, hsa-miR-6807-5p, hsa-miR-6133, hsa-miR-584-5p, hsa-miR-519c-3p, hsa-miR-1976, hsa-miR-3122, hsa-miR-507, hsa-miR-4649-3p, hsa-miR-5787, hsa-miR-202-5p, hsa-miR-20b-5p, hsa-miR-3689a-3p, hsa-miR-548d-3p, hsa-miR-1247-3p, hsa-let-7f-2-3p, hsa-miR-6826-3p, hsa-miR-4775, hsa-miR-2053, hsa-miR-5011-3p, hsa-miR-5585-5p, hsa-miR-192-5p, hsa-miR-4639-3p, hsa-miR-6875-5p, hsa-miR-15a-5p,
hsa-miR-6817-3p, hsa-miR-4537, hsa-miR-5680, hsa-miR-548au-3p, hsa-miR-4755-3p, hsa-miR-548z, hsa-miR-6728-5p, hsa-let-7b-5p, hsa-miR-373-5p, hsa-miR-3120-3p, hsa-miR-4695-5p, hsa-miR-3683, hsa-miR-181a-5p, hsa-miR-302e, hsa-miR-4293, hsa-miR-3680-3p, hsa-miR-372-5p, hsa-miR-4524a-3p, hsa-miR-1910-3p, hsa-miR-1249-5p, hsa-miR-1538, hsa-miR-6849-3p, hsa-miR-4305, hsa-miR-4719, hsa-miR-7108-5p,
hsa-miR-302d-3p, hsa-miR-548j-3p, hsa-miR-4505, hsa-miR-548ah-3p, hsa-miR-6799-5p, hsa-miR-6499-3p, hsa-miR-6866-5p, hsa-miR-518f-5p, hsa-miR-429, hsa-miR-4643, hsa-miR-466, hsa-miR-708-5p, hsa-miR-4731-3p, hsa-miR-6867-5p, hsa-miR-4762-3p, hsa-miR-1245a, hsa-miR-3134, hsa-miR-1277-5p, hsa-miR-8059, hsa-miR-4701-5p, hsa-let-7g-3p, hsa-miR-4328, hsa-miR-548bb-3p, hsa-miR-3125, hsa-miR-1253,
hsa-miR-130a-3p, hsa-miR-3190-5p, hsa-miR-200b-3p, hsa-miR-4777-5p, hsa-miR-302a-3p, hsa-miR-4777-3p, hsa-miR-302b-3p, hsa-miR-6889-3p, hsa-miR-4666b, hsa-miR-25-5p, hsa-miR-675-5p, hsa-miR-125a-3p, hsa-miR-6088, hsa-miR-4510, hsa-miR-548aj-3p, hsa-miR-1322, hsa-miR-8084, hsa-miR-4781-3p, hsa-miR-527, hsa-miR-548ac, hsa-miR-18a-3p, hsa-miR-4726-5p, hsa-miR-3613-3p, hsa-miR-5586-3p, hsa-miR-1307-3p,
hsa-miR-6848-3p, hsa-miR-3650, hsa-miR-2052, hsa-miR-4471, hsa-miR-19a-5p, hsa-miR-4644, hsa-miR-3689c, hsa-miR-1260b, hsa-miR-24-3p, hsa-miR-548l, hsa-miR-181b-5p, hsa-miR-887-5p, hsa-miR-6788-5p, hsa-miR-19b-2-5p, hsa-miR-6513-5p, hsa-miR-590-3p, hsa-miR-6792-3p, hsa-miR-7162-3p, hsa-miR-181d-5p, hsa-miR-526b-3p, hsa-miR-200c-3p, hsa-miR-4256, hsa-let-7e-3p, hsa-miR-5197-3p, hsa-miR-4487,
hsa-miR-23b-3p, hsa-miR-7160-5p, hsa-miR-296-3p, hsa-miR-520h, hsa-miR-6869-5p, hsa-miR-5692a, hsa-miR-1180-3p, hsa-miR-522-5p, hsa-miR-3612, hsa-miR-6794-3p, hsa-miR-4294, hsa-miR-6749-3p, hsa-miR-6755-3p, hsa-miR-302c-3p, hsa-miR-6504-3p, hsa-miR-3198, hsa-miR-6514-5p, hsa-miR-4475, hsa-miR-4789-3p, hsa-miR-4538, hsa-miR-197-3p, hsa-miR-1273c, hsa-miR-92a-1-5p, hsa-miR-5011-5p, hsa-miR-183-5p,
hsa-miR-520c-5p, hsa-miR-324-3p, hsa-miR-524-5p, hsa-miR-26b-5p, hsa-miR-1185-1-3p, hsa-miR-485-5p, hsa-miR-6760-3p, hsa-miR-3664-3p, hsa-miR-6837-3p, hsa-miR-5586-5p, hsa-miR-541-3p, hsa-miR-3663-5p, hsa-miR-450a-1-3p, hsa-miR-526b-5p, hsa-miR-30a-3p, hsa-miR-3065-5p, hsa-miR-4314, hsa-miR-16-5p, hsa-miR-378a-5p, hsa-miR-7155-3p, hsa-miR-92b-3p, hsa-miR-500a-5p, hsa-miR-4477b, hsa-miR-4764-3p, hsa-miR-548n,
hsa-miR-518a-5p, hsa-miR-4762-5p, hsa-miR-6760-5p, hsa-miR-6808-5p, hsa-miR-323b-3p, hsa-miR-4786-5p, hsa-miR-19b-3p, hsa-miR-6779-5p, hsa-miR-877-3p, hsa-miR-3126-5p, hsa-miR-432-5p, hsa-miR-330-5p, hsa-miR-4683, hsa-miR-4251, hsa-miR-324-5p, hsa-miR-484, hsa-miR-514a-5p, hsa-miR-510-3p, hsa-miR-107, hsa-miR-6514-3p, hsa-miR-486-3p, hsa-miR-27b-5p, hsa-miR-3675-3p, hsa-miR-512-3p, hsa-miR-17-3p,
hsa-miR-149-3p, hsa-miR-186-3p, hsa-miR-665, hsa-miR-4303, hsa-miR-8085, hsa-miR-569, hsa-miR-6515-3p, hsa-miR-545-3p, hsa-miR-301b-3p, hsa-miR-603, hsa-miR-519b-5p, hsa-miR-124-3p, hsa-miR-1193
